Organism: Rattus norvegicus
Source: Gene Ontology annotations
Aspect: molecular function
Evidence codes: IEA electronic annotation; ISO sequence orthology

Genes annotated directly (2):
- Man2a1 (mannosidase, alpha, class 2A, member 1): enables, ISO
- Man2a2 (mannosidase, alpha, class 2A, member 2): enables, IEA; ISO

Genes annotated directly: enables, IEA (5):
Neil1, Neil2, Ung, Dnph1, Neil3

Further genes annotated to more specific terms (27):
Adprh, Adprhl1, Adprs, Art2b, Art5, Bst1, Cd38, Dctd, Il1r1, Il1rap, Il1rapl1, Il1rl1, Il1rl2, Macrod1, Macrod2, Mbd4, Mpg, Mutyh, Nthl1, Oard1, Ogg1, Pcna, Qng1, Sarm1, Siral1,
Smug1, Tdg

GO term: hydrolase activity, hydrolyzing N-glycosyl compounds
Catalysis of the hydrolysis of any N-glycosyl bond.
Identifier: GO:0016799
Parent terms: is a hydrolase activity, acting on glycosyl bonds
Child terms with annotated genes: ADP-ribosylarginine-[protein] hydrolase activity (2); NAD+ nucleosidase activity (4); purine nucleosidase activity (1); DNA N-glycosylase activity (12); NADP+ nucleosidase activity (1); NAD+ nucleosidase activity, cyclic ADP-ribose generating (8); 5-hydroxymethyl-dUMP N-hydrolase activity (2); ADP-ribosylserine-[protein] hydrolase activity (1); ADP-ribosylglutamate-[protein] hydrolase activity (3)
